Relations of Homo sapiens TRMT1 in MSigDB transcription factor motif sets, through Pathway Commons

TRMT1 has its expression controlled by ELK1; GTF3A; SP1; SREBF1; TFAP2A; TFAP2C; TFCP2.